embryo development ending in birth or egg hatching
Homo sapiens, Harmonizome dataset GO Biological Process Annotations

The process whose specific outcome is the progression of an embryo over time, from zygote formation until the end of the embryonic life stage. The end of the embryonic life stage is organism-specific and may be somewhat arbitrary; for mammals it is usually considered to be birth, for insects the hatching of the first instar larva from the eggshell. (Gene Ontology, GO_0009792)

Link: http://amigo.geneontology.org/amigo/term/GO:0009792
Set type: biological process
Association: gene-biological process associations from curated gene annotations
Measurement: association by literature curation

Genes (223):
ACVR1, ACVR1B, ACVRL1, ADAM10, ADAR, ADD1, ALKBH1, AMOT, ANGPT1, ANKRD11, APBA1, APBA2, APBA3, APOB, ARNT2, ATP7A, AXIN1, B9D1, BCL2L1, BCL2L11, BMP2, BMPR1A, BRCA1, BRK1, BTF3,
C2CD3, C5, C6, CCM2, CCNB1, CCNB2, CCNK, CENPU, CERT1, CHD7, CHD8, COPS3, COQ7, CRIPTO, CTNNB1, CYP1A1, DAB2, DDX5, DSC3, DUSP3, EDN1, EDNRA, EGFL8, EIF2S2, EIF4E2,
ELL, EMX1, ENDOG, EPB41L5, EPN1, EPN2, ERCC2, ETNK2, EVX1, FGFR1, FGFR2, FLCN, FLVCR1, FOSL1, FOXA2, FOXC1, FOXD3, FOXF1, FUT8, FXN, GABPA, GATA1, GATA3, GATA4, GATA6,
GATAD2A, GDF3, GJA1, GJB3, GLI2, GLI3, GNA12, GNA13, GRHL2, GRIN2B, HAND2, HCN4, HEG1, HES3, HHEX, HINFP, HSD17B2, ICMT, IHH, INPP5B, INPP5K, INSL3, ITGB1, JAG2, KAT2A,
KDM1A, KDM6A, KEAP1, KIDINS220, KLF1, KLF2, LIG4, LIMS1, LMX1B, LY6E, MAFF, MAFG, MAN2A1, MAPK8IP3, MBD3, MBNL1, MECOM, MGAT1, MIB1, MRTFB, MSH2, MSX1, MTSS1, MYB, MYH10,
MYH6, MYH9, MYO1E, NCKAP1, NLRP5, NMT1, NOG, NOS3, NOTCH1, NOTCH2, OCRL, OOEP, PCGF2, PCNT, PDGFRA, PDGFRB, PEG3, PITPNB, PITX2, PKD1, PLCG1, PLOD3, POLE, PTCH1, PTPRR,
PYGO2, RARRES2, RBBP6, RCN1, RDH10, RESP18, RIC8A, RNASEH2B, RPA1, RPGRIP1L, RRN3, RTCB, RUNX1, RXRA, RXRB, SCO2, SEC24D, SIN3A, SLC30A1, SLC34A2, SLIT2, SMAD2, SMAD3, SMAD4, SMO,
SOX10, SOX18, SOX5, SOX6, SOX8, SP2, SPEG, SRSF1, STIL, SYF2, SYVN1, TAB1, TANC2, TAPT1, TBX3, TCTN1, TERF2, TGFB3, TGFBR1, TGFBR2, TIE1, TMEM100, TP53, TP53BP2, TPM1,
TSHZ3, TWIST1, UBE2A, UBE2B, UBR3, USP9X, VEGFA, VEZT, WDR19, WDTC1, WNT3A, WNT7B, WNT9B, XRCC2, XRCC4, YBX1, YBX3, ZBTB18, ZFAND5, ZFP42, ZFPM2, ZMIZ1, ZNF335
